GO term: endocardial cushion formation
Species: Gallus gallus
Database: Gene Ontology annotations
Description: The developmental process pertaining to the initial formation of an endocardial cushion. The endocardial cushion is a specialized region of mesenchymal cells that will give rise to the heart septa and valves.
Identifier: GO:0003272
Parent terms: is a anatomical structure formation involved in morphogenesis; part of endocardial cushion morphogenesis
Child terms with annotated genes: epithelial to mesenchymal transition involved in endocardial cushion formation (4); cell migration involved in endocardial cushion formation (1)
Aspect: biological process
Evidence codes: IEA electronic annotation; ISS sequence or structural similarity

Genes annotated directly (1):
- ATVR1 (serine/threonine-protein kinase receptor): involved in, IEA; ISS PMID:10885742

Genes annotated directly: involved in, IEA (7):
BMP2, BMP5, BMP7, NOG, TBX2, TBX20, TBX3

Further genes annotated to more specific terms (4):
- RBPJ (recombination signal binding protein for immunoglobulin kappa J region)
- TGFB3 (transforming growth factor beta 3)
- TGFB2 (transforming growth factor beta 2)
- NOTCH1 (notch 1)
